G protein-coupled receptor dimeric complex
Macaca mulatta, Gene Ontology annotations

A protein complex that contains two G protein-coupled receptors.

Identifier: GO:0038037
Synonyms: G-protein coupled receptor dimer; G-protein coupled receptor dimeric complex; GPCR dimer
Parent terms: is a G protein-coupled receptor complex
Child terms with annotated genes: G protein-coupled receptor homodimeric complex (1); G protein-coupled receptor heterodimeric complex (3); G protein-coupled GABA receptor complex (2); adrenomedullin receptor complex (3)
Aspect: cellular component
Evidence codes: IEA electronic annotation

Genes annotated directly: part of, IEA (4):
TAS1R3, GRM1, GABBR1, TAS1R2

Further genes annotated to more specific terms (5):
- CALCRL (calcitonin receptor like receptor)
- GABBR2 (gamma-aminobutyric acid type B receptor subunit 2)
- GPR156 (G protein-coupled receptor 156)
- RAMP2 (receptor activity modifying protein 2)
- RAMP3 (receptor activity modifying protein 3)
